Organism: Homo sapiens
Source: SynGO

Annotated genes (46):
- APBA2 (amyloid beta precursor protein binding family A member 2): PMID 17167098 (intacttissue, field, knockout)
- HTR1B (5-hydroxytryptamine receptor 1B): PMID 10234032 (intacttissue, patchclamp, knockout, antagonist)
- BACE1 (beta-secretase 1): PMID 18753368 (intacttissue, generic, knockout)
- NRXN3 (neurexin 3): PMID 26030848 (intacttissue, generic, knockout); PMID 26030848 (intacttissue, generic, knockout)
- GRM7 (glutamate metabotropic receptor 7): PMID 12065412 (cultneuron, patchclamp, antagonist)
- GRM2 (glutamate metabotropic receptor 2): PMID 31735403 (intacttissue, confocal, patchclamp, optical, antagonist)
- MYO6 (myosin VI): PMID 16819522 (intacttissue, field, knockout)
- ADRA1A (adrenoceptor alpha 1A): PMID 12548707 (cultneuron, patchclamp, antagonist)
- HTR1A (5-hydroxytryptamine receptor 1A): PMID 10381597 (cultneuron, nonneuron, patchclamp, antagonist)
- CYTH1 (cytohesin 1): PMID 9927699 (cultneuron, patchclamp, overexpression)
- APBA1 (amyloid beta precursor protein binding family A member 1): PMID 17167098 (intacttissue, field, knockout); PMID 12547917 (intacttissue, field, knockout)
- GRIN3A (glutamate ionotropic receptor NMDA type subunit 3A): PMID 25144876 (intacttissue, patchclamp, knockout)
- ADORA3 (adenosine A3 receptor): PMID 8987783 (intacttissue, field, antagonist)
- GSK3B (glycogen synthase kinase 3 beta): PMID 17989287 (intacttissue, confocal, field, generic, elisa, overexpression, antagonist)
- PFN2 (profilin 2): PMID 17541406 (intacttissue, patchclamp, knockout)
- CHRNA5 (cholinergic receptor nicotinic alpha 5 subunit): PMID 19693710 (intacttissue, generic, radioisotope, knockout)
- GIPC1 (GIPC PDZ domain containing family member 1): PMID 16819522 (intacttissue, field, knockout)
- CHRNA3 (cholinergic receptor nicotinic alpha 3 subunit): PMID 12065717 (intacttissue, generic, radioisotope, antagonist)
- GRM8 (glutamate metabotropic receptor 8): PMID 15275822 (intacttissue, cultneuron, patchclamp, antagonist)
- ADCY1 (adenylate cyclase 1): PMID 9547227 (intacttissue, field, knockout)
- SYT12 (synaptotagmin 12): PMID 23739973 (intacttissue, patchclamp, field, knockout)
- ADRA2A (adrenoceptor alpha 2A): PMID 11927164 (intacttissue, radioisotope, knockout, antagonist)
- CHRM2 (cholinergic receptor muscarinic 2): PMID 11880500 (intacttissue, radioimmunoassay, knockout, antagonist)
- GLRA3 (glycine receptor alpha 3): PMID 26851771 (intacttissue, patchclamp, knockout)
- HTR7 (5-hydroxytryptamine receptor 7): PMID 26779891 (intacttissue, patchclamp, antagonist)
- ADRB2 (adrenoceptor beta 2): PMID 17175110 (intacttissue, patchclamp, antagonist)
- OPRM1 (opioid receptor mu 1): PMID 31818459 (intacttissue, patchclamp, optical, knockout, antagonist)
- CHRNB3 (cholinergic receptor nicotinic beta 3 subunit): PMID 14657161 (intacttissue, generic, radioisotope, knockout, antagonist)
- NGFR (nerve growth factor receptor): PMID 31514753 (intacttissue, em, knockout)
- CHRNA4 (cholinergic receptor nicotinic alpha 4 subunit): PMID 12944511 (intacttissue, generic, radioisotope, knockout)
- YWHAH (tyrosine 3-monooxygenase/tryptophan 5-monooxygenase activation protein eta): PMID 15543142 (intacttissue, patchclamp, ip, overexpression)
- NR3C2 (nuclear receptor subfamily 3 group C member 2): PMID 18547242 (intacttissue, patchclamp, antagonist)
- ADORA2A (adenosine A2a receptor): PMID 15659214 (intacttissue, wffluo, wb, generic, antagonist, antibody)
- CHRNA7 (cholinergic receptor nicotinic alpha 7 subunit): PMID 21762741 (intacttissue, generic, radioisotope, antagonist)
- HIP1 (huntingtin interacting protein 1): PMID 17928447 (intacttissue, patchclamp, knockout)
- DGKI (diacylglycerol kinase iota): PMID 21119615 (intacttissue, field, knockout)
- CHRNB2 (cholinergic receptor nicotinic beta 2 subunit): PMID 11145999 (intacttissue, generic, radioisotope, knockout); PMID 12944511 (intacttissue, generic, radioisotope, knockout)
- DRD2 (dopamine receptor D2): PMID 22586226 (intacttissue, patchclamp, optical, antagonist); PMID 12223553 (intacttissue, voltammetry, knockout, antagonist)
- CHRNA6 (cholinergic receptor nicotinic alpha 6 subunit): PMID 12944511 (intacttissue, generic, radioisotope, knockout)
- ADORA2B (adenosine A2b receptor): PMID 25704806 (intacttissue, field, knockout, antagonist)
- NRN1 (neuritin 1): PMID 28475719 (intacttissue, cultneuron, confocal, patchclamp, wb, generic, rnai, antagonist, antibody)
- PRKCE (protein kinase C epsilon): PMID 26625935 (intacttissue, generic, antagonist)
- HTR2A (5-hydroxytryptamine receptor 2A): PMID 12196574 (intacttissue, patchclamp, antagonist)
- GRM4 (glutamate metabotropic receptor 4): PMID 8815915 (intacttissue, patchclamp, generic, knockout, antagonist)
- DRD4 (dopamine receptor D4): PMID 24155292 (intacttissue, patchclamp, antagonist)
- DRD1 (dopamine receptor D1): PMID 22586226 (intacttissue, patchclamp, optical, antagonist)

Synaptic term: presynaptic modulation of chemical synaptic transmission
GO term: GO:0099171
